# manganese ion export across plasma membrane

Organism: Canis lupus familiaris
Source: Gene Ontology annotations
Aspect: biological process
Evidence codes: IEA electronic annotation

The directed movement of manganese ions from inside of a cell, across the plasma membrane and into the extracellular region.

Genes annotated directly (1):
- SLC30A10 (solute carrier family 30 member 10): involved in, IEA

Identifier: GO:0140048
Synonyms: manganese ion export from cell
Parent terms: is a manganese ion transmembrane transport; is a export across plasma membrane
